Hspb1 (heat shock protein family B (small) member 1)
Mus musculus, TFLink, small- and large-scale evidence

Targets (1):
Cdkn1a
